Phenotype: eye photoreceptor cell development
Species: Danio rerio
Database: ZFIN single-gene phenotypes, by affected structure or process
Description: Development of a photoreceptor, a sensory cell in the eye that reacts to the presence of light. They usually contain a pigment that undergoes a chemical change when light is absorbed, thus stimulating a nerve.
Identifier: GO:0042462
Parent terms: is a photoreceptor cell development; part of eye photoreceptor cell differentiation
Child terms with annotated genes: retinal rod cell development (4); retinal cone cell development (4)
Aspect: biological process

Genes whose perturbation gives this phenotype (1):
- pdzd7a (PDZ domain containing 7a): (process quality) AB + MO1-pdzd7a ZDB-PUB-100511-5

Further genes annotated to more specific terms (8):
nek2, chd7, rp2, ahi1, ift70, rpgrip1, cplx4a, rpgrb
